Organism: Xenopus tropicalis
Source: Alliance of Genome Resources disease annotations
Evidence codes: IEA electronic annotation

Associated genes (3):
- pkr3 (double-stranded RNA activated protein kinase 3): implicated via orthology, IEA based on EIF2AK2 (Hsa)
- eif2ak2 (eukaryotic translation initiation factor 2 alpha kinase 2): implicated via orthology, IEA based on EIF2AK2 (Hsa)
- pkr2 (double-stranded RNA activated protein kinase 2): implicated via orthology, IEA based on EIF2AK2 (Hsa)

Disease: dystonia 33
A dystonia characterized by a neurologic disorder with onset of focal or generalized dystonia in the first decades of life (from early childhood to adolescence) that has material basis in heterozygous mutation in the EIF2AK2 gene on chromosome 2p22.
Identifier: DOID:0060940
Synonyms: DYT33
Parent terms: is a autosomal dominant disease; is a autosomal recessive disease; is a dystonia
